GO term: transcription-coupled nucleotide-excision repair
Species: Drosophila melanogaster
Database: Gene Ontology annotations
Description: The nucleotide-excision repair process that carries out preferential repair of DNA lesions on the actively transcribed strand of the DNA duplex. In addition, the transcription-coupled nucleotide-excision repair pathway is required for the recognition and repair of a small subset of lesions that are not recognized by the global genome nucleotide excision repair pathway.
Identifier: GO:0006283
Synonyms: TC-NER; transcription-coupled NER; transcription-coupled repair
Parent terms: is a nucleotide-excision repair
Aspect: biological process
Evidence codes: IBA biological aspect of ancestor

Genes annotated directly (1):
- Polr2I (RNA polymerase II subunit I): involved in, IBA
